Organism: Homo sapiens
Source: miEAA, KEGG mature

microRNAs (196):
hsa-miR-6513-3p, hsa-miR-3674, hsa-miR-298, hsa-miR-3064-3p, hsa-miR-6081, hsa-miR-4685-3p, hsa-miR-3613-3p, hsa-miR-6778-3p, hsa-miR-6734-3p, hsa-miR-592, hsa-miR-4756-5p, hsa-miR-4668-5p, hsa-miR-6779-5p, hsa-miR-4458, hsa-miR-5197-3p, hsa-miR-3929, hsa-miR-92a-3p, hsa-miR-8080, hsa-miR-595, hsa-miR-6879-3p, hsa-miR-6884-5p, hsa-miR-4796-5p, hsa-miR-648, hsa-miR-665, hsa-miR-6864-3p,
hsa-miR-219b-3p, hsa-miR-381-3p, hsa-miR-4682, hsa-miR-34a-3p, hsa-miR-513a-5p, hsa-miR-8055, hsa-let-7e-5p, hsa-miR-4519, hsa-miR-4758-5p, hsa-miR-6887-5p, hsa-miR-6828-5p, hsa-miR-6129, hsa-miR-6773-3p, hsa-miR-4650-3p, hsa-miR-3686, hsa-miR-500b-3p, hsa-miR-3938, hsa-miR-6831-5p, hsa-miR-4745-5p, hsa-miR-6807-5p, hsa-miR-1298-5p, hsa-miR-26b-5p, hsa-miR-4710, hsa-miR-4500, hsa-miR-371a-5p,
hsa-miR-1-3p, hsa-miR-3130-3p, hsa-miR-519d-3p, hsa-miR-4478, hsa-miR-3714, hsa-miR-4666a-3p, hsa-miR-125a-3p, hsa-miR-7515, hsa-miR-454-5p, hsa-let-7i-5p, hsa-miR-3650, hsa-miR-564, hsa-let-7f-5p, hsa-miR-873-5p, hsa-miR-4755-5p, hsa-miR-5691, hsa-miR-151a-3p, hsa-miR-769-5p, hsa-let-7d-5p, hsa-let-7b-5p, hsa-miR-423-5p, hsa-miR-5006-3p, hsa-miR-548an, hsa-miR-215-3p, hsa-miR-20a-5p,
hsa-miR-4287, hsa-miR-24-3p, hsa-miR-4481, hsa-miR-205-5p, hsa-miR-149-3p, hsa-miR-6882-5p, hsa-miR-4468, hsa-miR-3164, hsa-miR-218-5p, hsa-miR-20b-5p, hsa-miR-129-5p, hsa-miR-17-5p, hsa-miR-3688-3p, hsa-miR-1238-5p, hsa-miR-206, hsa-miR-485-5p, hsa-miR-106b-5p, hsa-miR-6885-5p, hsa-miR-3927-3p, hsa-miR-3194-3p, hsa-miR-6133, hsa-miR-135b-3p, hsa-miR-6806-5p, hsa-miR-3978, hsa-miR-6883-5p,
hsa-let-7g-5p, hsa-miR-4728-5p, hsa-miR-613, hsa-miR-5680, hsa-miR-222-3p, hsa-miR-3200-5p, hsa-miR-6785-5p, hsa-miR-148b-3p, hsa-miR-4455, hsa-miR-548az-5p, hsa-miR-6873-5p, hsa-let-7b-3p, hsa-miR-193a-3p, hsa-miR-30a-5p, hsa-miR-383-3p, hsa-miR-7162-3p, hsa-miR-6821-5p, hsa-miR-98-3p, hsa-let-7c-5p, hsa-miR-124-3p, hsa-miR-145-5p, hsa-miR-4795-5p, hsa-miR-328-5p, hsa-miR-4739, hsa-miR-653-5p,
hsa-miR-98-5p, hsa-miR-7974, hsa-miR-4484, hsa-miR-16-5p, hsa-let-7a-3p, hsa-miR-5010-3p, hsa-miR-4280, hsa-miR-134-5p, hsa-miR-7977, hsa-miR-6887-3p, hsa-miR-300, hsa-miR-142-3p, hsa-miR-335-5p, hsa-miR-95-5p, hsa-miR-4510, hsa-miR-3115, hsa-miR-93-5p, hsa-miR-3672, hsa-miR-1321, hsa-miR-6721-5p, hsa-miR-7160-5p, hsa-miR-6768-3p, hsa-miR-4728-3p, hsa-miR-623, hsa-miR-637,
hsa-miR-6805-3p, hsa-miR-580-3p, hsa-miR-587, hsa-miR-6772-5p, hsa-miR-6868-3p, hsa-miR-3679-3p, hsa-miR-320a-3p, hsa-miR-924, hsa-miR-211-5p, hsa-miR-431-5p, hsa-let-7f-1-3p, hsa-miR-106a-5p, hsa-miR-25-3p, hsa-miR-6127, hsa-miR-6130, hsa-miR-6128, hsa-miR-7109-5p, hsa-miR-6832-3p, hsa-miR-4704-3p, hsa-miR-1284, hsa-miR-548t-5p, hsa-miR-6858-5p, hsa-miR-4793-3p, hsa-miR-6795-5p, hsa-miR-601,
hsa-miR-6820-3p, hsa-miR-526b-3p, hsa-miR-4687-3p, hsa-let-7a-5p, hsa-miR-3184-5p, hsa-miR-552-3p, hsa-miR-6883-3p, hsa-miR-609, hsa-miR-342-3p, hsa-miR-204-5p, hsa-miR-371a-3p, hsa-miR-4284, hsa-miR-122b-5p, hsa-miR-4294, hsa-miR-4717-3p, hsa-miR-486-3p, hsa-miR-582-3p, hsa-miR-202-3p, hsa-miR-3118, hsa-miR-3663-5p, hsa-miR-4711-3p

microRNA set: Thiamine metabolism
